# Alzheimer disease familial

Organism: Homo sapiens
Source: Enrichr library Rare Diseases AutoRIF Gene Lists
Set type: genes associated with a disease
Resource: https://amp.pharm.mssm.edu/geneshot/

Genes (105):
A2M, ABCA1, ABCA7, ACE, ADAM10, ADAM17, APBA1, APBB1, APH1A, APLP1, APLP2, APOE, APP, BACE1, BACE2, BAD, BAX, BCHE, BCL2, BCL2L1, BDNF, BIN1, C2, C9orf72, CA1,
CA2, CA3, CASP1, CASP3, CASP6, CASP8, CD33, CD36, CDK5, CFP, CHAT, CHRNA7, CLU, COIL, CR1, CST3, CTNNB1, DYRK1A, FAS, FH, FOS, FUS, FYN, GAN, GFAP,
GRN, GSK3B, GSS, HP, IAPP, IDE, ITM2B, KIN, KY, LDLR, LRP1, LRRK2, MAK, MALL, MAPT, MARCO, MTOR, MYC, NGF, NLRP3, NOTCH1, NPS, PICALM, PINK1, POLE,
PRKN, PRNP, PSD, PSEN1, PSEN2, PSENEN, PTGS2, REN, RHO, RIDA, RYR1, RYR2, RYR3, SIRT1, SNCA, SOD1, SORL1, SRC, TARDBP, TG, TNF, TOMM40, TREM2, TRPM2, TTR,
TYR, UBC, UBQLN1, VCP, VLDLR
